Gene set: protein phosphorylation (GO:0006468)
Species: Danio rerio
Database: FishEnrichr library GO Biological Process 2018
Set type: genes annotated to a Gene Ontology biological process

Genes (51):
akt2 akt2l akt3b araf camk1ga camk1gb camkvl csnk1e csnk1g2a csnk1g2b fam20a fam20b fam20ca fam20cb fam20cl lats1 lats2 LOC795526 mapkapk2a mapkapk2b mastl nuak1a nuak1b nuak2 pask
pik3ca pik3cb pimr110 pimr112 pimr113 pimr115 pimr117 pimr118 pimr119 pimr120 pimr123 pimr124 pimr127 pimr128 pimr129 pimr92 pimr93 pimr95 rps6kb1a rps6kb1b si:ch211-22d5 si:dkey-248f6 si:dkey-93l1 sik1 tbk1
ulk2
